congenital disorder of glycosylation type IIe
Danio rerio, Alliance of Genome Resources disease annotations

A congenital disorder of glycosylation type II that has material basis in a mutation of the COG7 gene on chromosome 16p12.2.

Identifier: DOID:0070257
Synonyms: carbohydrate deficient glycoprotein syndrome type IIe; CDG2E; CDG IIE; CDGIIE; CDG syndrome type IIe; COG7-CDG
Parent terms: is a congenital disorder of glycosylation type II; is a autosomal recessive disease
Evidence codes: IEA electronic annotation

Associated genes (1):
- cog7 (component of oligomeric golgi complex 7): implicated via orthology, IEA based on COG7 (Hsa), Cog7 (Dme)
